CTD Gene-Disease Associations
Organism: Homo sapiens
Source: Harmonizome
Disease-gene interactions from manually curated literature

SALL4, CHN1, DURS1 (Duane Retraction Syndrome; OMIM mapping confirmed by DO. [SN]. (Human Disease Ontology, DOID_12557))
NIPBL, SMC1A, SMC3 (De Lange Syndrome; A genetic disease that is characterized by slow growth before and after birth, intellectual disability that is usually severe to profound, skeletal abnormalities involving the arms and hands, and distinctive facial features. (Human Disease Ontology, DOID_11725))
FGFR2 (Plagiocephaly, Nonsynostotic)
GINGF2 (Fibromatosis, Gingival, 2)
JAK2, HBB, HBA1, IFNA2 (Polycythemia Vera)
COL2A1 (Strudwick syndrome)
MSX2, ALX4 (Parietal Foramina; NT MGI. (Human Disease Ontology, DOID_0060285))
IDH2, IDH1 (Chondroma; A cell type benign neoplasm that is a cartilaginous tumor encapsulated with a lobular growing pattern. (Human Disease Ontology, DOID_2602))
HLA-A, HLA-E (Parapsoriasis)
LRP5 (Osteoporosis-pseudoglioma syndrome)
FERMT1 (Poikiloderma of Kindler; Kindler syndrome (KS) is the fourth major type of epidermolysis bullosa (EB, see this term) and is characterized by skin fragility and blistering at birth followed by development of photosensitivity and progressive poikilodermatous skin changes. (Orphanet Rare Disease Ontology, Orphanet_2908))
GDNF (Ependymoma; The presence of an ependymoma of the central nervous system. (Human Phenotype Ontology, HP_0002888))
COL4A1 (Porencephaly; NT MGI. (Human Disease Ontology, DOID_0060263))
EYS (Retinitis Pigmentosa 25)
ITPKC (Infantile polyarteritis)
F2RL3 (Peliosis Hepatis)
CD209 (Dengue)
RPS6KA3 (Coffin-Lowry Syndrome; OMIM mapping confirmed by DO. [SN]. (Human Disease Ontology, DOID_3783))
TP53 (Papilloma, Choroid Plexus)
BRAF, CTNNB1 (Craniopharyngioma)
PRL, DRD2, CYP2D6, HTR2A (Bruxism; A sleep disorder that involves involuntarily grinding or clenching of the teeth while sleeping. (Human Disease Ontology, DOID_2846))
ABCA4 (Retinitis Pigmentosa 19)
LBR (Pelger-Huet Anomaly; OMIM mapping confirmed by DO. [SN]. (Human Disease Ontology, DOID_9631))
CERKL (Retinitis Pigmentosa 26)
ACTC1, RASGRF1, GJD2 (Refractive Errors)
POLH, XPA (Xeroderma Pigmentosum; An autosomal recessive disease that is characterized by a deficiency in the ability to repair ultraviolet damage that has_material_basis_in autosomal recessive inheritance of DNA repair. (Human Disease Ontology, DOID_0050427))
STAT5B (T-Lymphocytopenia; An abnormally low count of T cells. (Human Phenotype Ontology, HP_0005403))
CNA1 (Cornea Plana 1)
TGFB1 (Peritoneal Fibrosis)
ALDH1A2, MTHFR (Meningomyelocele)
